# PKNOX2 (PBX/knotted 1 homeobox 2)

Organism: Homo sapiens
Source: ChEA3 tissue library, breast
Content: genes co-expressed with the factor in samples of this tissue

Co-expressed genes (300):
TMCO5B, CCDC13, FEZF2, MEIS2, CDC5L, RP11-814E24.1, BLTP3A, PIPSL, ZNF638, MECOM, ADCY10P1, RP11-44M6.3, DPP9, TCP11X1, RP11-641C17.4, SBK1, TMEM107, AC073065.3, RNASE13, SCAND3, RASGEF1C, PPIAL4G, AC010091.1, TEX101, GABRA2,
MIGA1, RP11-648O15.1, MROH7, TCF21, SP8, ZNF585B, FCGR2A, FSD2, HINT3, CTC1, FNIP2, TAF1D, FEZ1, AC092570.4, BDP1P, MTND5P18, GPR82, PTP4A1P6, RP11-109L13.5, HHLA2, HCN1, RP11-752P2.1, NDUFS7, MTCO3P5, TMC1,
IRX2-DT, HAVCR2, AC008565.1, LL0XNC01-220B11.1, DDX10P2, HES7, VWA7, CACNA1D, OR7E94P, TRABD2A, DACT3, ONECUT3, STRIP2, ST3GAL2, SNX15, MYLK3, RPL12P21, RP11-538P18.1, LYRM4, BTBD7P1, CFAP92, WASF1P1, TMEM192, BTBD19, CTC-260E6.2,
SNHG33, C12orf57, EFCAB12, ABRAXAS1, BORCS8, RPLP0P2, AC017081.1, AC017081.3, GABRR3, AC109486.1, ZC3H8, SPOCK3, ARHGAP22, CSKMT, RP11-313E4.1, RAD54L2, NYAP2, LRRC28, SLC6A5, RSPH3, ZNF383, ZNF419, BNC2, OAZ3, CA5A,
TDRD15, AC006539.2, IZUMO1, FOXF2, CACNG8, RPL36AP6, KLHL33, FAM184B, RP11-229A12.2, ZKSCAN3, RPS4XP13, PNPLA4, GSG1, TOGARAM2, METTL2B, SEPTIN7P2, RP11-85G20.2, MTND5P19, CTB-85P21.1, RP1-274L7.4, H2BC15, PACRGL, DCDC1, ST8SIA1, RP11-307A17.2,
PTP4A1P2, FAM153B, ACBD7, AF131215.1, AKR1B10P2, AC156455.2, RBMS3, TARM1, SLC35E3, RP11-272G22.2, RP11-697N18.1, LST1, RP11-147K6.2, RP11-75A9.1, KCNJ15, GOLM2, PDP2, RPL23AP22, RPSAP36, TMEM236, RPS8P6, ADGRG4, BEND6, RPL7P5, AF111168.1,
HLA-V, ZNF850, RPS4XP21, NOL9, RP11-286N22.8, EEF1A1P15, CHRNA7, DNAJA1P5, OLA1P3, RP11-214N15.5, DNAL1, DDX43P3, WDR72, SAG, SLC5A12, APOC1, HS3ST4, ZNF829, LRRC57, RPH3A, MAS1, GALR1, DNAAF4, TMPRSS15, ZNF8,
CORIN, AICDA, HHLA1, RGS21, ZNF347, OR4F13P, MCF2L2, RP11-124D9.1, CYB561A3, FEM1A, GRAMD4P3, ZNF674, FGGY, RP11-153M7.3, PGPEP1, KCNH5, GTF2IRD2, XPNPEP3, WTIP, GSG1L, RIPOR2, MROH9, XKR4, EFCAB11, IDO2,
C4BPB, AC068137.13, BTF3P9, EYS, LIMD1, SLC68A1, LYRM7, SPATA12, DOCK7, NPFFR1, AGBL1, RPSAP48, ORAI2, RP11-355O1.7, RP11-455G16.1, MTO1, WDR87, HERC2P8, MTRNR2L3, SIAE, FAAP24, ELMOD1, TP73, RPL30P14, KLK15,
SLC36A2, RP11-169L17.3, AC004813.1, UTS2B, RP3-476K8.4, RP11-467N20.7, CFAP221, SSH1, C4orf36, WDR31, SEC14L6, COL28A1, MED18, DFFA, HINFP, DRAXIN, UNC13C, UBE2NL, SCLY, PCDH15, HERC2P5, TRMT9B, OR11A1, ARL10, TMEM231,
SLC16A10, TMEM116, C17orf75, FBXO40, ZNF774, MPLKIP, ACSM2B, ZNF396, RP11-104H15.12, TAF8, RP11-1217F2.9, FBXO48, IRX2, AP4S1, ZNF519, EIF1P4, C8orf34, ZNF891, XKR9, AC007040.11, BRI3, CYP17A1, OPRM1, CTAGE1, TTC34,
ZNF713, ASB3, C5AR2, CRACR2A, RNF125, ATP1B4, CASP10, DBP, RPS6KA5, RP11-124D2.7, CSPG4P12, CCNG2P1, RP11-2I17.1, PKNOX1, CTD-2521M24.4, ADGRF2P, ZNF793, GNRHR2, SLC30A2, CTD-2538A21.1, YAF2, TMEM212, OPA3, ZNF556, PDE10A
